microRNA set: ACTL9
Species: Homo sapiens
Database: miEAA, miRTarBase mature

microRNAs (1):
- hsa-miR-197-3p
